# ZNF678 (zinc finger protein 678)

Organism: Homo sapiens
Source: DoRothEA, low-confidence levels D and E
Confidence scale: A (highest, curated) to E (lowest, predicted from motifs or co-expression)

Confidence E, positive mode of regulation (354):
ABI2, AEBP2, AFG2A, AKAP11, ALG10B, ALG6, ALMS1, ANAPC4, ANGPTL3, ANKRD26, ARHGAP12, ARHGAP19, ARK2N, ATAD2B, ATF2, ATF7, ATM, ATP10D, ATXN2, ATXN3, ATXN7, ATXN7L2, B3GAT2, BAG4, BBIP1,
BBS9, BET1, BRD10, BTN3A3, BUB3, C11orf65, C18orf54, C2CD3, CARD8, CARNMT1, CASD1, CASP8AP2, CCDC102B, CCDC14, CCDC30, CCDC66, CCDC7, CCDC90B, CCSER1, CDIN1, CDK6, CEP135, CEP152, CEP162, CEP290,
CEP43, CEP44, CEP57L1, CEP78, CEP83, CEP85L, CEP97, CFAP54, CGAS, CHIC1, CHML, CHORDC1, CMC1, CMTM1, CNOT2, CNOT6, COA1, COG3, COG5, COG7, COMMD10, CPEB3, CPLANE1, CPSF6, CREB1,
CRLF3, CSNK1G3, CSTF3, CTDSPL2, DCAF17, DCP2, DDHD1, DMTF1, DPY19L4, DTWD1, DTWD2, E2F5, EED, EEIG2, ELK4, ELP1, EMSY, EPC1, EPM2AIP1, EXOSC3, EXOSC8, FAM111A, FAM133B, FAM149B1, FAM227B,
FANCL, FAR1, FBXL4, FBXO22, FBXW8, FGFR1OP2, FIGNL1, FIRRM, FNBP1L, FSD1L, FUBP1, GABPA, GDAP2, GMPPA, GPATCH2, GPR63, GXYLT1, H2BC26, HELB, HNRNPA2B1, HNRNPA3, HNRNPD, HNRNPH1, HP1BP3, HUS1,
HYCC2, ICE2, IGIP, IKZF2, INO80D, INTS2, INTS4, INTS7, INTS8, INVS, JRKL, KATNBL1, KCTD13, KIAA1586, KIF27, KIN, KPNA5, KRABD4, KRABD5, LATS1, LCOR, LDAH, LNPEP, LPAR6, LRP6,
LRRC70, MAGOHB, MAK, MATR3, MCM9, METTL15, METTL25, METTL4, MINDY2, MIPOL1, MITD1, MLH3, MMS22L, MOB1B, MORC3, MOSMO, MSANTD2, MT-ND6, MTAP, MTBP, MTF2, MYO18A, NAPB, NCBP1, NFYA,
NHLRC2, NLK, NSD3, NSUN3, NSUN6, NUDT3, NUFIP2, NUMB, ODF2L, ODR4, ORC4, OSGEPL1, OTULIN, PAG1, PAPOLA, PAPOLG, PAXBP1, PCID2, PCNX4, PHF6, PIBF1, PLEKHA8, PNRC2, POFUT3, POLK,
PREPL, PRPF38A, PRR4, PTAR1, PTCD3, PTPDC1, PUM2, PUS10, PUS7L, PWWP2A, RAB28, RAD18, RAPGEF6, RASA2, RBL1, RBM12B, RBM14-RBM4, RBM4, RBM41, RCHY1, RFC4, RUFY2, RUFY3, SANBR, SASS6,
SCAI, SGK3, SLC10A7, SLC30A7, SLC33A1, SLC35D4, SLC35E3, SLC39A10, SLC5A3, SMAD5, SMARCAD1, SMG7, SMG9, SMIM8, SNAPC3, SNRNP48, SNX13, SOCS5, SP3, SPDYA, SPICE1, SPOPL, SRSF1, ST7L, STAM2,
STAMBPL1, STAU2, STON2, STRN, STX17, STX6, SUPT20H, TAF1A, TARDBP, TAS2R20, TBC1D19, TBC1D8B, TBCK, TBL1XR1, TCERG1, TDRD3, TEFM, TET1, TET2, THADA, THOC1, TIAM2, TMEM161B, TMEM170A, TMEM182,
TMEM212, TMEM260, TMEM39A, TMEM65, TMEM68, TRAF6, TRIM5, TRIM52, TRMT13, TTC13, TTC14, TTC17, TTC5, TTLL4, TUBE1, TUBGCP4, UBA5, UBA6, UBE3D, UBN2, UPF3B, VPS8, WDPCP, XAF1, ZBTB37,
ZBTB41, ZC3H11D, ZCCHC4, ZDHHC17, ZDHHC21, ZFP14, ZFYVE16, ZGLP1, ZNF138, ZNF141, ZNF146, ZNF148, ZNF184, ZNF207, ZNF227, ZNF236, ZNF248, ZNF253, ZNF254, ZNF260, ZNF280D, ZNF347, ZNF354B, ZNF431, ZNF44,
ZNF484, ZNF506, ZNF518A, ZNF525, ZNF527, ZNF571, ZNF616, ZNF621, ZNF630, ZNF638, ZNF644, ZNF675, ZNF680, ZNF713, ZNF718, ZNF721, ZNF736, ZNF738, ZNF780B, ZNF782, ZNF793, ZNF808, ZNF81, ZNF841, ZNF891,
ZNF90, ZNF91, ZRANB2, ZRANB3
